MYELOID NEOPLASM
Homo sapiens, Enrichr library Jensen DISEASES Curated 2025

Set type: genes associated with a disease
Resource: http://diseases.jensenlab.org/

Genes (20):
AAMP BRAF CALR CCND1 FCRL4 FGFR3 FIP1L1 IDH1 IDH2 IRF4 JAK2 LIG4 MAF MPL ORAI1 PDGFRA PWWP3A STIM1 TET2 THPO
